GO term: establishment of blood-nerve barrier
Species: Homo sapiens
Database: Gene Ontology annotations
Description: The establishment of the barrier between the perineurium of peripheral nerves and the vascular endothelium of endoneurial capillaries. The perineurium acts as a diffusion barrier, but ion permeability at the blood-nerve barrier is still higher than at the blood-brain barrier.
Identifier: GO:0008065
Synonyms: establishment of blood/nerve barrier
Parent terms: is a endothelial cell development; part of peripheral nervous system development
Aspect: biological process
Evidence codes: IEA electronic annotation; TAS traceable author statement

Genes annotated directly (2):
- CLDN1 (claudin 1): involved in, IEA
- GSTM3 (glutathione S-transferase mu 3): involved in, TAS PMID:2345169
